Organism: Homo sapiens
Source: miEAA, miRPathDB GO Biological process mature

microRNAs (2):
hsa-miR-200b-3p, hsa-miR-200c-3p

microRNA set: positive regulation of protein localization to early endosome
